Organism: Homo sapiens
Source: MSigDB 2026.2.Hs, KEGG MEDICUS pathways

Members (7):
AP5B1, AP5M1, AP5S1, AP5Z1, IGF2R, SPG11, ZFYVE26

Set: KEGG_MEDICUS_REFERENCE_RETRIEVAL_OF_THE_LYSOSOMAL_SORTING_RECEPTOR_CIMPR_FROM_THE_ENDOSOME
Pathway Definition from KEGG: MPR(endosome) -- (AP-5+SPG11+ZFYVE26) -> MPR(TGN). Retrieval of the lysosomal sorting receptor (CIMPR) from the endosome. Pathway ID: N02017. Pathway type: Reference. Pathway class: nt06550 Lysosome biogenesis.
Exact source: N02017
